Organism: Homo sapiens
Source: DISEASES (Jensen lab), knowledge channel; confidence from 1 to 5

Genes annotated directly (1):
- FOXP2 (forkhead box P2): confidence 5, MedlinePlus

Term: speech-language disorder-1
A speech disorder characterized by severe orofacial dyspraxia resulting in largely incomprehensible speech that has material basis in heterozygous mutation in FOXP2 on 7q31.1.
Identifier: DOID:0111275
Synonyms: childhood apraxia of speech; developmental apraxia of speech; FOXP2-RELATED CONDITION; SPCH1; speech and language disorder with orofacial dyspraxia; speech-language disorder type 1
Parent terms: is a autosomal dominant disease; is a apraxia; is a Language Development Disorders; is a speech disorder
